Kinase: TEC (tec protein tyrosine kinase)
Species: Homo sapiens
Database: KEA3, mentha library
Content: binding partners from mentha

Interacting proteins (30):
- ARHGEF12 (Rho guanine nucleotide exchange factor 12)
- ASAP1 (ArfGAP with SH3 domain, ankyrin repeat and PH domain 1)
- DOK1 (docking protein 1)
- ERBB2 (erb-b2 receptor tyrosine kinase 2)
- FASLG (Fas ligand)
- GAB1 (GRB2 associated binding protein 1)
- GNA12 (G protein subunit alpha 12)
- GRB2 (growth factor receptor bound protein 2)
- IKBKG (inhibitor of nuclear factor kappa B kinase regulatory subunit gamma)
- JAK1 (Janus kinase 1)
- JAK2 (Janus kinase 2)
- KIT (KIT proto-oncogene, receptor tyrosine kinase)
- LYN (LYN proto-oncogene, Src family tyrosine kinase)
- MED28 (mediator complex subunit 28)
- MET (MET proto-oncogene, receptor tyrosine kinase)
- PIK3R2 (phosphoinositide-3-kinase regulatory subunit 2)
- PRLR (prolactin receptor)
- PTPN12 (protein tyrosine phosphatase non-receptor type 12)
- PTPRB (protein tyrosine phosphatase receptor type B)
- PTPRC (protein tyrosine phosphatase receptor type C)
- PTPRG (protein tyrosine phosphatase receptor type G)
- PTPRJ (protein tyrosine phosphatase receptor type J)
- PTPRK (protein tyrosine phosphatase receptor type K)
- PTPRO (protein tyrosine phosphatase receptor type O)
- RPE (ribulose-5-phosphate-3-epimerase)
- SHC1 (SHC adaptor protein 1)
- SOCS1 (suppressor of cytokine signaling 1)
- SORT1 (sortilin 1)
- VAV1 (vav guanine nucleotide exchange factor 1)
- WAS (WASP actin nucleation promoting factor)
